# Fanconi-like syndrome

Organism: Homo sapiens
Source: Rat Genome Database disease ontology annotations
Evidence codes: ISS sequence or structural similarity

A syndrome characterized by pancytopenia, immune deficiency and cutaneous malignancies.

Genes annotated directly (2):
- SLX1A (structure-specific endonuclease subunit SLX1A): ISS from MouseDO
- SLX4 (SLX4 structure-specific endonuclease subunit): ISS from MouseDO

Identifier: DOID:0090066
Parent terms: is a pancytopenia; is a primary immunodeficiency disease; is a Delayed Hypersensitivity; is a Skin Neoplasms
